Gene list: positive regulation of protein polyubiquitination
Species: Homo sapiens
Database: Harmonizome dataset GO Biological Process Annotations 2023
Description: Any process that activates or increases the frequency, rate or extent of protein polyubiquitination. (Gene Ontology, GO_1902916)
Link: http://amigo.geneontology.org/amigo/term/GO_1902916
Set type: biological process
Association: gene-biological process associations from curated gene annotations
Measurement: association by literature curation

Genes (12):
- BIRC2 (baculoviral IAP repeat containing 2)
- DDX3X (DEAD-box helicase 3 X-linked)
- GABARAP (GABA type A receptor-associated protein)
- MARCHF7 (membrane associated ring-CH-type finger 7)
- NOD2 (nucleotide binding oligomerization domain containing 2)
- PRKN (parkin RBR E3 ubiquitin protein ligase)
- PTPN22 (protein tyrosine phosphatase non-receptor type 22)
- SPSB4 (splA/ryanodine receptor domain and SOCS box containing 4)
- UBE2N (ubiquitin conjugating enzyme E2 N)
- UBE2V1 (ubiquitin conjugating enzyme E2 V1)
- UBE2V2 (ubiquitin conjugating enzyme E2 V2)
- XIAP (X-linked inhibitor of apoptosis)
